GO term: 1-acylglycerophosphoethanolamine O-acyltransferase activity
Species: Arabidopsis thaliana
Database: Gene Ontology annotations
Description: Catalysis of the reaction: a 1-acyl-sn-glycero-3-phosphoethanolamine + an acyl-CoA = a 1,2-diacyl-sn-glycero-3-phosphoethanolamine + CoA.
Identifier: GO:0106262
Parent terms: is a acyltransferase activity, transferring groups other than amino-acyl groups
Aspect: molecular function
Evidence codes: EXP inferred from experiment; IEA electronic annotation

Genes annotated directly (4):
- LPLAT1 (MBOAT (membrane bound O-acyl transferase) family protein): enables, EXP PMID:18154737; IEA
- LPLAT2 (MBOAT (membrane bound O-acyl transferase) family protein): enables, EXP PMID:18154737; IEA
- AT2G45670 (calcineurin B subunit-like protein): enables, EXP PMID:19445718; EXP PMID:28408542; IEA
- AT1G80950 (Phospholipid/glycerol acyltransferase family protein): enables, EXP PMID:19445718; EXP PMID:28408542; IEA
